Organism: Homo sapiens
Source: Harmonizome
Disease- or phenotype-causing gene mutations for heritable human diseases or phenotypes curated from biomedical publications

WNK1 (pseudohypoaldosteronism, type iic)
TBX21 (asthma and nasal polyps)
SERPINH1 (osteogenesis imperfecta, type x)
DEL18P (chromosome 18p deletion syndrome)
WNT7A (ulna and fibula, absence of, with severe limb deficiency)
SLC24A4 (amelogenesis imperfecta, type iia5)
TRIM32 (?bardet-biedl syndrome 11)
GFND1 (glomerulopathy with fibronectin deposits 1)
IBD27 ({inflammatory bowel disease 27})
DEL6Q11Q14 (chromosome 6q11-q14 deletion syndrome)
HSR ([handedness]; Behavioral manifestations of cerebral dominance in which there is preferential use and superior functioning of either the left or the right side, as in the preferred use of the right hand or right foot. (Experimental Factor Ontology, EFO_0003889))
DLD (dihydrolipoamide dehydrogenase deficiency; Pyruvate dehydrogenase E3 deficiency is a very rare subtype of pyruvate dehydrogenase deficiency (PDHD, see this term) characterized by either early-onset lactic acidosis and delayed development, later-onset neurological dysfunction or liver disease. (Orphanet Rare Disease Ontology, Orphanet_2394))
AQP5 (palmoplantar keratoderma, bothnian type)
ACTA1 (myopathy, congenital, with fiber-type disproportion 1)
DSG1 (keratosis palmoplantaris striata i, ad)
RD3 (leber congenital amaurosis 12)
CYP2D6 ({debrisoquine sensitivity})
COL2A1 (osteoarthritis with mild chondrodysplasia)
CEP290 (leber congenital amaurosis 10)
AARS2 (leukoencephalopathy, progressive, with ovarian failure)
CCL5 ({hiv-1 disease, rapid progression of})
SCN9A (epilepsy, generalized, with febrile seizures plus, type 7)
COL1A2 (osteogenesis imperfecta, type ii)
BLM (bloom syndrome; OMIM mapping confirmed by DO. [SN]. (Human Disease Ontology, DOID_2717))
IMPG1 (macular dystrophy, vitelliform, 4)
HHT4 (telangiectasia, hereditary hemorrhagic, type 4)
CYP4V2 (bietti crystalline corneoretinal dystrophy; OMIM mapping confirmed by DO. [SN]. (Human Disease Ontology, DOID_0050664))
DLAT (pyruvate dehydrogenase e2 deficiency; Pyruvate dehydrogenase E2 deficiency is a very rare form of pyruvate dehydrogenase deficiency (PDHD, see this term) characterized by variable lactic acidosis and neurological dysfunction, mainly appearing during childhood. (Orphanet Rare Disease Ontology, Orphanet_79244))
MSR1 (prostate cancer, hereditary)
DYNC1H1 (charcot-marie-tooth disease, axonal, type 20)

Collection: OMIM Gene-Disease Associations
